regulation of intraciliary retrograde transport
Gallus gallus, Gene Ontology annotations

Any process that modulates the frequency, rate or extent of intraciliary retrograde transport.

Identifier: GO:1905799
Synonyms: regulation of intraflagellar retrograde transport
Parent terms: is a regulation of intracellular transport; is a regulation of microtubule-based movement
Regulates: regulates intraciliary retrograde transport
Child terms with annotated genes: positive regulation of intraciliary retrograde transport (1)
Aspect: biological process
Evidence codes: IEA electronic annotation

Genes annotated directly (2):
- TCTEX1D2 (Tctex1 domain containing 2): involved in, IEA
- TTC21B (tetratricopeptide repeat domain 21B): involved in, IEA

Further genes annotated to more specific terms (1):
GRK2
